Organism: Danio rerio
Source: FishEnrichr library Phenotype GeneRIF Predicted zscore
Set type: genes predicted for the term from their co-expression with genes already linked to it

Genes (64):
- col1a1b (collagen, type I, alpha 1b)
- pax1b (paired box 1b)
- tbx1 (T-box transcription factor 1)
- myh9a (myosin, heavy chain 9a, non-muscle)
- gata2a (GATA binding protein 2a)
- cd2ap (CD2 associated protein)
- foxi3a (forkhead box I3a)
- myo18aa (myosin XVIIIAa)
- shox (shox homeobox)
- vdac2 (voltage-dependent anion channel 2)
- gfpt1 (glutamine--fructose-6-phosphate transaminase 1)
- cfl1l (cofilin 1 (non-muscle), like)
- foxq1b (forkhead box Q1b)
- actn3a (actinin alpha 3a)
- col4a5 (collagen type IV alpha 5 chain)
- erbb3a (erb-b2 receptor tyrosine kinase 3a)
- mylpfa (myosin light chain, phosphorylatable, fast skeletal muscle a)
- myhz2 (myosin, heavy polypeptide 2, fast muscle specific)
- col4a6 (collagen, type IV, alpha 6)
- rbp7a (retinol binding protein 7a, cellular)
- pvalb7 (parvalbumin 7)
- mybpc1 (myosin binding protein C1)
- satb2 (SATB homeobox 2)
- myo5b (myosin VB)
- ifi30a (IFI30 lysosomal thiol reductase a)
- jupa (junction plakoglobin a)
- myo1cb (myosin Ic, paralog b)
- sparc (secreted protein, acidic, cysteine-rich (osteonectin))
- fgfr1a (fibroblast growth factor receptor 1a)
- rhbg (Rh family B glycoprotein)
- ackr3b (atypical chemokine receptor 3b)
- dusp6 (dual specificity phosphatase 6)
- mmp11a (matrix metallopeptidase 11a)
- fgfr2 (fibroblast growth factor receptor 2)
- gadd45aa (growth arrest and DNA damage inducible alpha a)
- acvrl1 (activin A receptor like type 1)
- ptgs2a (prostaglandin-endoperoxide synthase 2a)
- itgav (integrin subunit alpha V)
- rbp4 (retinol binding protein 4, plasma)
- nox1 (NADPH oxidase 1)
- pax9 (paired box 9)
- grhl1 (grainyhead like transcription factor 1)
- cldnb (claudin b)
- cdkn1d (cyclin-dependent kinase inhibitor 1D)
- rab11a (RAB11a, member RAS oncogene family)
- foxq1a (forkhead box Q1a)
- clcn2c (chloride voltage-gated channel 2c)
- bmp2a (bone morphogenetic protein 2a)
- anxa3a (annexin A3a)
- tp63 (tumor protein p63)
- klf9 (KLF transcription factor 9)
- dlc (deltaC)
- net1 (neuroepithelial cell transforming 1)
- gata3 (GATA binding protein 3)
- spint1a (serine peptidase inhibitor, Kunitz type 1 a)
- lum (lumican)
- aqp3a (aquaporin 3a)
- gcm2 (GCM transcription factor 2)
- thbs4b (thrombospondin 4b)
- epas1b (endothelial PAS domain protein 1b)
- slc12a10.2 (solute carrier family 12 member 10, tandem duplicate 2)
- rpl5a (ribosomal protein L5a)
- atp1a1a.2 (ATPase Na+/K+ transporting subunit alpha 1a, tandem duplicate 2)
- cldne (claudin e)

Gene set: integument ionocyte
